# GO0003988 acetyl coa c acyltransferase activity

Organism: Mus musculus
Source: miEAA, miRWalk GO mature

microRNAs (3):
mmu-miR-124-3p, mmu-miR-136-5p, mmu-miR-324-3p
